# ATP-dependent protein folding chaperone

Organism: Canis lupus familiaris
Source: Gene Ontology annotations
Aspect: molecular function
Evidence codes: IDA direct assay; IEA electronic annotation

Binding to a protein or a protein-containing complex to assist the protein folding process, driven by ATP hydrolysis.

Genes annotated directly (1):
- HSP90B1 (heat shock protein 90 beta family member 1): enables, IDA PMID:17936703; IEA

Genes annotated directly: enables, IEA (29):
A0A8I3MH27, A0A8I3MLU2, A0A8I3MWT2, A0A8I3N9I8, A0A8I3NEG4, A0A8I3NHK3, A0A8I3NL51, A0A8I3P5Z4, A0A8I3PC85, A0A8I3PR24, A0A8I3PZH8, A0A8I3QHB2, CCT2, CCT3, CCT4, CCT5, CCT6A, CCT6B, CCT8, CCT8L2, HSP90AA1, HSP90AB1, HSPD1, LOC100686930, LOC119876513,
LONP1, TCP1, TOR1A, TRAP1

Identifier: GO:0140662
Parent terms: is a protein folding chaperone; is a ATP-dependent activity
